Drug targets in DrugBank (Homo sapiens), drug, status and target genes

Insulin beef (approved): INSR, IGF1R
Insulin degludec (approved): INSR, IGF1R, INS
Insulin detemir (approved): INSR, IGF1R
Insulin glargine (approved): INSR, IGF1R
Insulin glulisine (approved): INSR, IGF1R
Insulin icodec (approved): INSR, IGF1R
Insulin lispro (approved): INSR, IGF1R
Insulin peglispro (status not stated): INSR, IGF1R
Insulin pork (approved): INSR, IGF1R
Insulin tregopil (status not stated): INSR, IGF1R
KW-2450 free base (experimental): INSR, IGF1R
Linsitinib (status not stated): INSR, IGF1R
Mecasermin rinfabate (approved): INSR, IGF1R, IGF2R
Mitoglitazone (status not stated): INSR
NN344 (status not stated): INSR
1-(3-HYDROXYPROPYL)-2-[(3-NITROBENZOYL)AMINO]-1H-BENZIMIDAZOL-5-YL PIVALATE (experimental): IRAK4
Zabedosertib (status not stated): IRAK4
NT-219 (status not stated): IRS1, IRS2, STAT3
2-Deoxy-D-Glucitol 6-(E)-Vinylhomophosphonate (experimental): ISYNA1
2-Deoxy-Glucitol-6-Phosphate (experimental): ISYNA1
E-7820 (status not stated): ITGA2
ATL1102 (status not stated): ITGA4
CDP323 (status not stated): ITGA4
MK-0668 (experimental): ITGA4, ITGB1
R411 (status not stated): ITGA4
Vedolizumab (approved): ITGA4, ITGB7
GW-559090 (status not stated): ITGA5
Tauroursodeoxycholic acid (approved): ITGA5
(S)-2-((S)-3-isobutyl-2,5-dioxo-4-quinolin-3-ylmethyl-[1,4]diazepan-1yl)-N-methyl-3-naphtalen-2-yl-propionamide (experimental): ITGAL
1-Acetyl-4-(4-{4-[(2-Ethoxyphenyl)Thio]-3-Nitrophenyl}Pyridin-2-Yl)Piperazine (experimental): ITGAL
3-({4-[(1E)-3-morpholin-4-yl-3-oxoprop-1-en-1-yl]-2,3-bis(trifluoromethyl)phenyl}sulfanyl)aniline (experimental): ITGAL
7A-[(4-cyanophenyl)methyl]-6-(3,5-dichlorophenyl)-5-oxo-2,3,5,7A-tetrahydro-1H-pyrrolo[1,2-A]pyrrole-7-carbonitrile (experimental): ITGAL
LFA703 (experimental): ITGAL
PLN-74809 (status not stated): ITGAV, ITGB1, ITGB6
Efalizumab (approved, withdrawn): ITGAX, ITGAL
Eptifibatide (approved): ITGB3, ITGA2B
Fradafiban (status not stated): ITGB3, ITGA2B
Hydroquinone (approved): ITGB3, ITGA2B, CYSLTR1, TYR
LM-609 (status not stated): ITGB3
Lefradafiban (status not stated): ITGB3, ITGA2B
